Organism: Homo sapiens
Source: Harmonizome dataset JASPAR Predicted Human Transcription Factor Targets 2025
Set type: transcription factor
Association: target gene-transcription factor associations predicted using known transcription factor binding site motifs
Measurement: association by computational motif search

Genes (2500):
AKAP17A, H4C15, H3C7, CST8, MSR1, OPN1MW3, PRR23D2, OR8H2, SLC38A1, ZRANB1, DLC1, GYPE, ITGA10, PP2D1, TUSC3, TAAR8, CD163, CD200R1, GPR21, YY2, OR4K17, HTR3E, EVI5, OR9K2, SLC13A1,
OR4C6, MMP12, POSTN, SLC5A12, BUB1B-PAK6, FCRLB, ABCA10, OR6C6, OR8H3, PCDHGA9, CREB5, OMD, PCDHB14, CLRN3, OR8G1, TMEM212, PFDN4, API5, ZFAND2B, OR2L5, GMNC, PSMA7, TSPAN19, LRRIQ1, FABP9,
OR8U1, DUSP28, MEF2C, LURAP1L, KLB, OR52N4, PRPSAP2, OR5T3, PTPRQ, CFI, OR5D16, TRIM49D2, OR2G6, FABP2, TMPRSS11B, CTR9, IBSP, SNX2, ARTN, CCDC172, ZNF620, RGS18, ZNF619, ASMT, LRRC37A3,
UBE2E3, NLRP4, SPMIP7, COPS2, DOT1L, OR4K14, SLC25A46, PDK4, IGSF5, ZNF117, ERV3-1, UBA3, ETFRF1, RGS1, IFNE, TAX1BP1, KIAA0408, KIF2B, RBM33-DT, TRIP4, PCLAF, ADH7, MRPL48, EIF4EBP2, PDE8B,
DDI2, FASLG, EPYC, WFDC11, PCDHA6, RNASE9, DNM3, OR7C2, CLDN12, AFF1, HEPACAM2, GNAO1, CRB1, OR6C3, SPTA1, OR4K2, CYLC2, OR4L1, ASB4, DCAF8L2, OR4S2, ZC3HAV1, GPRC6A, OR2M3, IQCJ,
PLN, OR5L2, ASB14, SMARCAD1, SLCO1B3, OR8J3, GPHRA, AICDA, HEPH, IL5, PRR27, CSN1S1, PTHLH, OR5D18, TMEM209, RNLS, TMED7-TICAM2, DEFB112, OR2L2, SUCNR1, DYDC2, VWA2, OR5AL1, KLRC2, PCYOX1,
MARCHF2, FUT5, TM4SF20, H2BC4, TRIM48, TMEM17, OR4Q3, SPATA7, ODAM, PCDHA3, AKR1C1, OR2A25, KLRF1, TENT2, AGFG2, GPR141, OR52A1, CYP7A1, OR4N2, ENTHD1, FAABTP, FGF12, TRAFD1, ASB11, DNAI7,
TMPRSS11F, ICE1, TSPAN6, KLHL41, OR10AG1, OR2L13, NDEL1, CPA5, FNDC7, HECA, TRIM64, RFPL4AL1, RFPL4A, PMF1-BGLAP, NIPSNAP3A, LIPI, SPATA9, LRRC69, LRRC70, TAS2R10, CUBN, GOLGA8N, SPRYD4, ETNK1, OR10K1,
PITRM1, COBLL1, SOSTDC1, PSKH2, S1PR1, IL9, TFEC, COL14A1, IGSF6, OR2L3, GLRX2, FUNDC2, ADAM20, XPOT, DSCAM, PMEL, IMMP1L, PM20D2, SCYL2, MIPEP, OR5K3, PLCL2, WDR41, SCN3A, TMEM156,
PM20D1, CRYGS, HTR3B, OR5M3, STRIT1, RRH, GLMN, SLCO1B1, OR4K5, GSTA5, SULT1E1, GFRA1, CAPN7, TECTB, PGC, FYCO1, OR13G1, SUPT20HL1, PXDNL, FIBIN, RAP1B, DTNA, NECTIN3, CMC2, OR10G8,
OR4Q2, SPDYE8, CTSV, SLC18A1, CCDC7, KRTAP21-2, OR2T12, OR13A1, PIK3C2G, OR10G4, DEFB105A, DYNC2H1, CEPT1, TMPRSS11A, SNX24, ABCA9, CYLC1, DMAC1, GALNTL6, LHX8, COL28A1, CDC42SE2, CXCL8, RXFP2, PCDHB12,
MLPH, MALRD1, ZNF417, OR5AS1, DTD1, SCHIP1, ZNF784, SPATA6L, MYRFL, OR1L4, PCDHGA10, NOX3, DCBLD1, CSNK2A2IP, ROS1, PCDHA11, RBM14-RBM4, PRDM9, TMEM39B, GNAT3, OR6F1, TRAK2, SHOC2, DGKB, ARHGEF18,
EPC1, EBAG9, CCNB1IP1, OR5P3, DACT1, GYPB, MOCS2, SNCAIP, RIC8B, HSFY1, ZBTB33, CWC27, PRAMEF26, NYAP2, TLR1, TLR6, MRPS30, CTLA4, OR4C11, SCML4, TARP, IDS, BPNT1, OR5T2, HYAL4,
ELMOD1, SLC15A5, ZMPSTE24, GNL3, CHGA, OR1Q1, DDX60L, ANKUB1, ZBBX, OCLN, CATSPERB, UBN2, ABCB1, CCDC152, GMNN, GABRA1, KRT24, DTHD1, OR10K2, CPNE2, TRAPPC3L, ZNF681, SRI, WDR76, MFAP1,
RRAGB, COL5A2, TOX4, STX19, CTAGE8, LRRC19, UGT3A1, AGR3, HTR4, ANGPTL3, OR5AR1, OR10A3, KRTAP22-2, CSGALNACT2, RSPH4A, SELENOI, PRKG2, ALG13, CEACAM21, ARHGEF26, CXXC4, MYH15, ZNF585A, TRPC1, DLX1,
IL15, TRPM8, GPA33, GRIA1, DUXB, GJA8, SLC9A4, NPVF, FMO4, DEFB130A, FAM240A, SSU72L6, DLGAP5, EHHADH, IL36RN, VLDLR, NAPG, PSMC2, ACY1, PCDHGA7, HESX1, DEFB114, OR5I1, CENPF, GYS2,
OR8I2, EYS, CCNG1, LEKR1, MYPN, SPRY1, LRRN3, GJE1, MSRB3, CR2, CNTNAP2, CD200R1L, CRYAB, VPS72, L3MBTL1, AGXT, DEFB119, NME9, PCDHA10, ZNF536, ZNF596, OR10Z1, CEP290, PTPRC, SOCS4,
SPRR2E, YAP1, RTL8C, SLCO1B3-SLCO1B7, SCPPPQ1, ELP4, KLHL15, PTPN22, POLR3B, CYSLTR1, DAPK1, APOH, PLGLB1, SLITRK6, TUBD1, ANKRD30B, LCOR, OR1A2, PPP1R9B, KLRK1, TMPRSS11E, ITFG1, LACTB2, ANO5, RADX,
H2AC11, EVI2B, EMB, TSLIG3B, COPS3, MAB21L2, GABRG1, OR8K1, SUCO, CENPW, DPYD, CORT, CABLES1, OR11H7, ALG10B, OPN3, ZNF444, FAM240B, OR4M2B, SBDS, MANEA, DIRAS3, OR6C65, NXPE1, ANXA10,
ZNF728, SLC35F4, XIRP2, EBLN2, OR2T10, OR8H1, OR51F1, CD83, ADAM28, SPINT4, FAM110A, PPARG, OR4N5, OR8D1, CCR2, OR6C68, MGAT4C, OR56B2, OR2M2, ABCB5, RNF125, PCDHGB7, CLCA4, BCAS4, CLEC2D,
DSPP, OR4P4, OR10A7, TNKS, CFHR3, PCDHB15, NUBP2, OOSP1, OSTN, IGSF23, SMIM30, DEFB126, SLC16A7, OR2A14, IQCF1, OR52J3, FKTN, ASB15, OR5T1, MANBAL, A1CF, SLC26A3, CPA4, CCR8, CPAMD8,
ATXN7L3B, OR4C45, SAMSN1, OTP, PLCL1, PROSER2, OR56B4, ABCA6, TCEAL4, NUDT15, SPINK6, FFAR2, ZNF280A, VN1R1, CEP128, BMX, CARD8, KCTD4, B3GNT5, GLRA2, CTNNB1, CSTL1, FPR1, B3GLCT, OPRPN,
CPHXL, ZPBP, GPC6, EFCAB5, SPIRE2, MORC1, FAM47B, PAFAH1B1, MSANTD3-TMEFF1, SPNS1, PNKD, OR5K4, BBS12, AMY2B, GLIPR1L1, VDAC3, YJU2B, TRIM51, DPH2, NACA, GAR1, TRIM24, SULT1C4, CSTF3, NLRP11,
PRAMEF6, SPINK13, OR1L8, GPR52, SACK1B, SERTAD4, UTP20, LRIT3, ARHGEF33, VN1R5, PCNX4, EPB41L1, OR6C74, OR6C76, ZNG1B, ZNF595, TEKT3, PCDHGA5, OR5D14, KRTAP19-8, ACBD7, ELMOD2, TSHR, CASP8, CARD18,
AGTR2, LIX1, AP1AR, EIF2S3B, BRIP1, DNAJC12, ARL14EP, CLVS2, PCDHA9, AASDHPPT, OR4F15, OR5J2, MARS2, ANTXR2, PSKH1, CLDN34, OR4C16, NTMT2, PNLIP, TTC12, SNX31, TARS2, NSUN7, ZNF486, SENP8,
SCG2, ZNF90, RNF212B, SPTAN1, IGIP, CDRT4, MROH9, RASGRP3, SLC22A9, SLC23A1, OAS1, COG3, COPS5, MSANTD3, TVP23C-CDRT4, INVS, MAGOHB, HLA-DQB2, ZNF519, SALL4, RASSF6, OR8S1, TBL1X, MTR, NKAPD1,
C6orf89, OR6Y1, ZMAT4, FAM47E-STBD1, TMEM225B, CACNG8, OR4F17, RIPOR1, KCTD6, NUDT19, CYTIP, ZCCHC8, OR6N1, KRTAP2-2, PSMB1, HFE, DCN, PAGE5, EED, PFKM, RBMXL2, OR9Q2, ZNF670, ZFP69, ZNF292,
SAYSD1, THEMIS, RNF133, CMTR1, TM4SF4, UGT1A5, FCGR1A, BCAP29, OR2J1, BAZ1A, MRPL58, TRIM51G, FKBP14, ACSS3, HLA-DMB, TRIM6-TRIM34, DEFB107B, CERKL, HDAC1, OR1B1, BPIFC, MACC1, CDC73, ERMP1, HMSD,
DMAP1, SNRPN, OR5H6, IDO2, GZMH, OPN5, AP5M1, TMEM126A, MYH1, MYH4, EIF4H, BRD3OS, ITGAV, STARD3NL, OR14J1, NDNF, MPV17L, TRIM22, FRMPD4, VANGL2, GOLGA1, PEX7, CLEC17A, TRPA1, TDRKH,
CHURC1-FNTB, RTTN, SRD5A3, LGALS9C, INSL5, PAG1, ANKRD44, SLC16A9, CD1E, DYRK1A, LRRTM3, RB1CC1, IL38, SLC2A2, SUGCT, FAM204A, DCD, NFATC4, PCDHGA3, ERMN, DEFB110, AGBL5, GRWD1, HTN3, STRADB,
RNASEL, NUDCD1, ZNF664, TMEM176B, COL4A6, COL4A5, TAS2R9, GOLGA8T, GOLGA8H, GOLGA8J, MS4A1, OR5L1, NDUFA8, NBPF19, CDKL4, IGBP1, KRTAP19-4, ATP6V0A4, BPIFA1, KCNJ13, RERGL, MAVS, SETD1B, KRTAP4-4, SLC22A7,
ITIH2, TAS2R13, TRPC6, OR10C1, DDIAS, OR5M1, SORBS3, SLC25A38, ZIM3, PDHX, PRKDC, OXSM, ZNF789, CCDC54, TYRO3, SEC11C, UFM1, ZNF212, FUT9, ZNF737, SLC38A11, PCDHGA12, CNDP2, TDO2, OR2B11,
THSD1, SGK3, PBOV1, HNRNPA1L2, FETUB, OR6M1, OSBPL9, OR5K2, PDCD2L, ENAM, RBBP6, COL4A2, IL12RB2, CCDC81, OR6C2, SLAMF7, SLC11A2, CTNNBL1, TNPO1, CFC1, GCG, PROC, VDAC2, ANO3, PKD2L2,
TMLHE, MYH8, A4GNT, YPEL2, C3AR1, HAO1, PHF24, FLACC1, WASH8P, FCER1A, MGA, RRM2, SMR3A, KRT222, SPATA31E1, THADA, PALMD, MPZL3, ACSM4, FLG2, BCAS2, IL34, EI24, CD101, SMTN,
OTOL1, SGCG, FAM216A, MRO, MAGED2, SERF1A, SERF1B, GIMAP2, HECTD2, ADAD1, ASPN, FOLR2, OR4K1, BLK, GLYAT, TPBG, CD163L1, FGL1, TRIM13, TRPS1, KLRC1, CCDC116, FIGN, ATP12A, SIN3A,
CXCL11, DMXL1, CASP10, NPIPB11, PBRM1, OR2D3, POU2F1, TOR1AIP1, VSIG2, MRNIP, ASDURF, DEFB130B, TCP11X2, OR8B12, NBPF4, CHRFAM7A, SZT2, PPIP5K2, MED8, HIGD1B, ZNF518A, OR2B2, GIN1, TLR8, PCBP2,
SIDT1, DMRTB1, CTSS, RPTN, SMIM19, RIPPLY2, DCTN6, VWA8, MAT2B, TCEANC, ALAS2, APPL1, PUS3, AGPAT4, CEP41, RNASE3, RNASE2, SNTG1, TMC1, CRY2, ARSF, DRAM2, PCDHB3, TIPARP, MEP1A,
SLC22A10, OR4N4, PRRG4, OR4F6, PRKCH, ZCCHC13, UTS2, OR52E1, SLC48A1, USP43, TMPRSS3, OR2T8, GORAB, SLF1, OR4N4C, SPATA13, ILDR2, TDRD15, ATP6V0A1, ZNF677, MAEL, SLITRK1, THEM4, IFNG, CTIF,
FBN2, GTPBP1, ARHGAP11B, PDE7B, SLC35G1, FAM24A, CFHR4, CLEC3B, BEST3, MS4A3, PAPOLG, HRNR, H4C7, MAGEB17, PPP1R36, CXCL13, STS, SEC23B, IL31RA, MRPL9, DEPTOR, KIFAP3, GSTA1, GSTA2, PAMR1,
MC2R, LDHD, GRAMD2B, AGAP4, RNF128, DDHD2, ANKFN1, NXNL2, LMNB1, CLPSL2, APOL3, LRRC31, ZFP30, KRTAP4-2, HFM1, FAM110B, CRIPT, RGPD1, OR2J3, TMEM191B, TGIF2LX, PTX3, MAGEB16, PPP3R1, SUCLA2,
GRXCR1, SPDYE18, CLDN10, IARS1, PYDC5, VEGFD, CFH, FBXO16, CDADC1, HLA-A, HMBS, FANCG, PLEKHF2, TRAPPC8, EPGN, IL13, ATAD1, RNASE12, SLC7A9, PRAMEF11, CTAGE15, ZNF546, ZBTB35, KCNK2, PCED1B,
MRPL47, SLC40A1, CLK4, MGST1, DEFB113, TSACC, PIN4, LIMK1, SCAP, CHD7, MPZ, OR51L1, CA13, HAUS6, FANCD2, XKR9, LMO7, PPP1R10, NCF1, PCDHB4, OR4K15, ADAM32, OR52H1, UPK3B, LDHA,
GJA9, FAR1, OR11A1, TEK, ZNF687, ARL14EPL, HTR3A, IMPG2, ZNF608, GPR32, DPY19L4, HAO2, NBDY, MRE11, GARS1, GPR149, PLA1A, CUZD1, PCDHGA6, HSD17B3, TFAM, BNIP3L, WFDC13, ZNF766, NMS,
RASSF8, ZNF43, NPM1, USP20, CUL4B, MIER3, GTF2IRD2B, PLAUR, MECP2, CCDC18, TRIM60, RSPH14, GDF5, OTOR, PHOX2B, ZNF112, PDK2, GOLGA8B, OR2T33, WIF1, KDM2B, PCDHGA1, IL20RB, CMC4, FAM174B,
TAF2, KMO, GEMIN2, KCTD3, TNMD, ZNF93, EYA4, PCDHGA11, SDC2, JCHAIN, CCDC38, TNIP3, GABRA2, MEF2B, DET1, IL17RD, CRISP3, TNFSF15, YOD1, PPARD, RFK, BTN3A2, OR6C70, LDHB, MICAL1,
ACOT1, PCDHA4, CCR6, OR51B2, SP140, UBLCP1, SLC9A9, SEMA3A, OR2L8, RFXANK, CCDC66, TRIM39, GBP2, CEP162, CD2AP, SLC7A13, MTRES1, PLAAT2, BORCS8-MEF2B, KDM1A, SPATA18, EPHA3, FGB, ABHD5, LPL,
ZNF614, BAAT, PIBF1, ZNF14, FAM153A, RUNX2, ST3GAL6, DNAL1, EDARADD, TIA1, FDXACB1, NTS, GASK1B, TEX46, VPS13A, IQCJ-SCHIP1, INPP4A, SERPINI2, OR4K13, UGT2B10, NOX1, TRDMT1, SMC4, MYL1, GLIS3,
VPS26A, OR13C5, NME4, ANKEF1, LRRD1, MYH10, BICRAL, F13B, TUBAL3, CFAP91, SLC25A31, OR4D1, POC5, OR2K2, MKRN2OS, EXOSC10, CDPF1, NUP155, FUZ, GLT6D1, RPP14, ZNF66, KCNH7, LYZL1, PIAS2,
LPA, TPH2, PBDC1, PPP1R7, TSFM, MOGAT1, PPP2R3B, TMEM71, RPUSD3, SPRR1A, MITD1, OR2W3, VAMP7, FABP4, HADHB, RUNDC3B, SERPINE3, SLC35G6, RPL11, MYH14, MRPL30, RDH8, COL3A1, RBL2, PRRC2A,
ST6GALNAC5, FZR1, HTD2, PALS2, GALNTL5, NEIL1, LRRC17, SLCO1A2, PKIG, ARG2, RAD51B, AS3MT, OR51F2, HLA-E, PLA2G1B, PRDX1, MMRN1, ZC2HC1B, SCIN, BFSP1, CRYGA, PLK4, MYCT1, OR5K1, CTHRC1,
SPINK5, OR5B12, NELL2, KLRC3, SWT1, SACS, AKR1E2, CFTR, DSTN, ZMYM4, ZNF221, DNAAF4, CCDC200, OOSP4B, LRTM3, TPD52L3, C8A, TRMU, SMR3B, S100Z, RNF220, RFC3, OR51Q1, ATP6V0D2, ZNF821,
SLCO1C1, AP3S2, NPL, CPSF4, RPL14, BRSK1, SELENOP, RTL9, PLPPR2, FERRY3, FGG, NXF3, ANK2, OR2B3, OR6N2, CDH19, CT83, CADPS2, TSPAN13, IFI35, ZNF674, BDNF, WASF2, PRPS1L1, GLIPR1L2,
FTCDNL1, FOXN3, LSM6, DBR1, POLN, APBB2, JAK2, GLRX5, PIH1D2, EFCAB3, ZNF708, FBXO38, PRSS56, SLC24A4, GEMIN8, OR10G3, ZFP37, RAVER2, PLXNA4, OVCH2, CHD1L, HAUS3, CA1, HSD3B2, PCDHB6,
CD40LG, HINT3, RBBP5, MTMR9, SYK, SEMA4B, SEPTIN14, RARS1, WDCP, ITPRID1, CDC42EP3, SMU1, GLRB, ERCC1, POLR3F, RPL4, LYG2, ACAD10, WFDC10A, IQCB1, LUZP2, REPIN1, SPINK14, GUCY2D, DUSP12,
CASP1, KRT23, UGT1A3, LYRM7, GPR87, NEBL, MTFP1, TUT7, ETFBKMT, CMKLR2, ZFHX4, FANCC, CHCHD2, SCO1, TAAR9, UNCX, OR9I1, LPAR4, OR2AP1, CLPSL1, MFN1, GNG11, PCGF6, METTL2B, IFNAR1,
MAPRE2, NKAPL, APOOL, ZNF124, SAMD9L, FOXC2, GRID2, GSDMB, INSL4, AZIN1, RMND1, PHF3, ZC3HC1, CDY1, SMAD5, CAV1, UGT3A2, SMNDC1, EXOSC2, CCDC28A, DNAJB6, PRCP, TMEM52B, SRPRB, FGF7,
RPL38, ZNF718, TCHHL1, OR2J2, CCDC141, MRPL50, DDX42, ADO, RHOF, CDY2A, ACR, PTPRM, APOBEC1, PLCB1, BPHL, SLC35A3, PELI2, TMPRSS4, FLAD1, COQ8B, OOSP4A, OR9H1, DCPH1, KRTAP2-3, PTPMT1,
MACROD2, SYT1, SKA3, IL26, SERPINB8, ERVV-1, KLHL10, ALDH1B1, COX7A2L, ROCK2, SMIM18, HSD17B2, SSR3, PAGE2, ARL2BP, HOOK3, PRAMEF12, ZMIZ2, OR10R2, CXCR2, OR9A2, RPGRIP1L, PREX2, SUPT20H, NPAT,
PCDHGB5, PCDHGB4, NEK4, KRTAP21-3, HTR2A, TM9SF4, KPNA2, ZKSCAN1, NOP56, USP30, KIAA0825, ARGFX, PSMA4, TMPRSS15, CHP2, XPR1, MEST, SS18L2, ZNF396, JAM3, GALNT3, NEUROD1, MRGPRX3, ACADM, KRTAP13-4,
G6PC2, KRTAP4-9, BSPRY, MPP2, LPGAT1, BMP4, TAS2R16, TRIM42, TRDN, AOX1, DIMT1, PRODH, ZNF554, NDUFA9, SDCBP, OR2W1, MYOM2, FCRL5, SNX1, SNX7, DLAT, TUBB6, GJA10, NME5, ATG10,
FDX1, TMEM244, PRODH2, UGT1A4, ZEB2, AIG1, SEZ6, OR8A1, SLC26A2, ST13, LY86, IPO11, LRGUK, AKAP3, TAS2R7, ANGPT2, GDA, NT5C3A, DNASE2B, STXBP3, KRTAP23-1, RABEPK, ZNF770, OR6K3, OR6K6,
RARS2, TMEM41A, ORC3, POP5, CNGA3, MRPS35, MFSD1, SERPINA7, SHROOM3, OR2T6, BMP10, UFL1, TRPC7, STATH, BORCS7, CIAO2A, PPP4R3C, CCDC196, TMEM272, CENPVL1, H3C13, ZNF892, TMEM165, SMPD2, OR4A47,
ASXL3, HLA-B, SLC38A9, CHIC1, FANCL, PPIG, BROX, C8B, BMPER, RMDN2, DENND1C, ALMS1, MUC15, CDKN3, XRRA1, GABRR2, PCMT1, FATE1, EHF, ZNF2, GLYATL3, NANS, GULP1, CLEC7A, PRKG1,
PMEPA1, PLGLB2, PPFIBP1, FSTL5, NFAT5, MED23, UQCRH, GABRG2, TTC36, OR10G7, PPP1R12B, IL33, SERPINC1, POLM, POLR1B, DHRS9, NMUR2, CLCN5, MPG, FAM216B, DDX27, GNAS, GIMD1, TPX2, ICOS,
SEC24C, ELK4, COX15, FGFR4, BRINP2, OR13D1, TMEM63B, CYLD, CCZ1B, TBR1, CACNA1D, AMTN, SCARB1, PCDHGB3, TTC39C, DHDH, OR51A7, IL22RA2, CUTC, ATP11C, LCE1F, ENPP3, TMPRSS11D, MBNL1, MS4A6E,
NEO1, TAS2R39, CLTC, LIPK, PCDHA5, PTP4A1, S100G, KRTAP6-2, TMEM178A, HIVEP2, NPIPB6, ZNF705A, OR51M1, MCM3AP, ABCC10, RBL1, SPCS2, CLDN14, AK5, GPX8, SULT1B1, MIX23, PRXL2A, SGF29, MINDY2,
GALNT17, CFAP73, SSU72L5, OR5D3, ITGA1, TRIML2, LEUTX, SFRP4, PELO, MARVELD2, RPL37, DGKH, GRPR, PGBD2, PRL, GPR137B, OR2A42, COQ10B, GZMK, CEP164, LDB2, PHB1, LRIF1, MGP, PI3,
LRRK2, CAPZA2, P2RY12, HMHB1, OAZ3, SCFD1, BTNL2, CTNNA3, MANSC1, TFAP2D, SCGB2A2, FER, OR10G9, WNT5B, ABRACL, DNAH11, CLCN3, HYDIN, DPPA4, TRIM43, B3GALT5, FMN2, NNT, ATG12, EPC2,
WDTC1, CASP4, KITLG, IMMT, DEFB103B, PIGB, CPED1, RTCA, PCDHB13, PRRG2, ENY2, MYOT, KRTAP15-1, OR10X1, SF3B5, OR9G9, HOXC12, ARID1B, MACROH2A1, GET1, NUDT4B, ALKAL2, GUCA1ANB-GUCA1A, GOLGA8Q, CASQ1,
NAT9, CHMP6, FUT2, GFRAL, GFM2, CDCA7, NSA2, APBB1IP, ITM2B, ZBTB8A, SAP30BP, TSPAN33, CELA2B, IPO5, SLITRK5, SULT1C3, AGPAT5, OR2AE1, NEUROD6, DHRS2, TCEAL2, ZNF879, CPLX4, ADH6, ERC2,
OR5V1, RFTN2, ZNF235, OR5F1, UQCRHL, KCNJ2, CRISP2, MS4A4E, PDE6H, EDA, RALGPS2, ARID2, ING4, FBXW10, RECQL5, PCDHGC4, PYROXD1, TRIM49C, ZSCAN30, RPS8, SELENOK, H3-3A, GARIN4, SPATA31F1, DORIP1,
UPK1B, OR1S1, TRIML1, IL18RAP, PLAC8L1, GRID2IP, MMAB, SLC38A3, SREK1, OR4D6, HNRNPA3, CHST12, RRM1, ZC3H12D, ITGB5, SAMD9, PCDHA13, RMDN1, CNGB3, CAPZA1, OR2F1, RPS23, TRIM50, CLEC4G, MTIF2,
ADAMDEC1, CNKSR2, RB1, KLHL7, SERPINB11, EFCAB9, SYNM, ZNF3, ALPK3, TFAP2B, FEZF1, MIA3, SPATS2L, ZNF676, ACSM5, FAM47C, FZD9, LPAR6, PLOD1, ARMCX5, UBB, VCAM1, OR5AK2, APOL6, EIF3CL,
GPRC5C, GNB2, KRTAP9-3, GPR171, DCAF15, NLRP5, MAP4K4, EFR3A, CYP4B1, DZIP3, ST8SIA5, NCK2, BRPF3, UGCG, GAP43, PTCHD4, NRXN1, PLEKHM2, RNF6, MLNR, PKN1, TDRD3, PLSCR4, HAS2, ROBO2,
UNC45A, TRIM74, GPR22, MFAP5, C1GALT1C1, ASB12, XCL2, NOL6, DDR1, LARS2, SPICE1, THRAP3, MCM4, SGPP2, LIX1L, TGIF2LY, PCDHB7, TMTC3, CPNE3, PRMT1, MTDH, RAB9B, RBM11, ZNF18, ZACN,
PSMA6, SRR, ZNF99, COL10A1, LRFN3, GAPVD1, TNFSF13B, AXDND1, UGT2A3, UGT2A2, OR51B6, ARHGAP5, PRKCI, SETDB2, CABYR, SAA4, GPR82, SLC35A1, CLVS1, ATP6V1G2, SPATA21, LYPLAL1, SLC25A4, USP40, LMNTD1,
OR9G4, OR2T5, FKBP6, NFIA, MACROH2A2, SMIM40, H2BC5, PLAAT4, TLCD3B, NOPCHAP1, TRMT9B, TAFA4, POU2AF2, PRRT1B, CIMIP4, PGCKA1, CHMP7, CCDC175, SERPINB3, SPATA19, NYX, CFAP126, RAB27B, LRAT, AEN,
CSDC2, HOXA6, GPR65, PLAC1, INPP1, GLB1L3, ARL9, TAAR6, CHRNA9, CRISPLD1, SSB, DNPEP, CCDC179, LMOD3, PCDHGA4, KCTD20, AAR2, ZNF621, POU1F1, PRAMEF10, NOX4, STAMBPL1, DYNC2LI1, ABT1, KLRB1,
TNXB, CORO7-PAM16, MGME1, SMAD1, PNN, CNPY4, DNAJB13, KRTAP5-10, SEMG1, HVCN1, RPA4, PCDHGB2, DTWD2, PLA2G4A, TMEM150B, ZKSCAN3, TAF6, OR4D10, OR4D11, ECM2, ANKRD36, ALOX15B, EXOSC3, GLTPD2, CHRM5,
AKR1A1, DAZAP2, RCC1, C4BPB, GSTO1, LARP1B, OR5AC2, DNAJB1, ANXA1, LANCL1, OR4M1, HOXD11, AMPD2, CD37, ZNF483, ZNF484, IDNK, OSBPL10, KRTAP4-8, ZNF160, HACD3, NDUFB5, ANKRD49, SLC10A7, CYP4A22,
SPAG1, P4HTM, ADCYAP1, ZC4H2, RAD52, STK31, IFT80, MYO16, RASSF3, SLC43A3, OR51T1, MUC20, NPIPA5, SPDYE11, OR52B4, MROH2B, KNSTRN, LY6G6F, KRTAP4-11, SLC26A11, FAM221A, ARHGEF10, SEPSECS, UFC1, MRPL54,
KRT28, NCF2, OR2B6, SCOC, DIS3L, TSG101, THAP5, PPP1R9A, DEFB103A, TMEM144, PIGL, GMEB2, IFT22, SNX21, PYDC2, LCA5, VIM, ESM1, PIK3CG, KRTAP22-1, DTX4, DTX2, NUP205, ZFP2, RGS21,
PNPLA8, NPIPB7, SLC22A8, HADH, MRPS33, F8, VSIG1, MYL10, COMMD4, SPRR2A, DPP6, TNNC2, CXCL10, PLEKHA2, RIPK4, CRYBG1, SNU13, CYRIA, REXO5, TCIM, PLAAT1, GARIN1A, IHO1, H2AC7, OR52P1,
SPDYE12, NPIPB12, NICOL1, TMT1A, MBD3L2B, SSU72L2, SPMAP1, CT47C1, KRABD5, NSRP1, PRKAR2A, PHACTR1, ERGIC2, PDE11A, ABI2, PPFIA4, MOB4, PGR, OSGEPL1, ZYG11B, FSHB, TTC14, SERPINA9, HTN1, KDM4D,
ADNP2, PRAMEF14, ARL4A, MT2A, COPS7A, ATP2C1, PLSCR2, LRRC41, POLDIP3, DUSP21, TIGIT, MRPL44, KPNA7, DEFB116, GPAM, BAG2, FZD6, FGF13, OR56B1, RHAG, PTBP2, PARP15, NOL11, KRTAP9-8, KRTAP9-4,
GALNT6, SLC25A27, CCDC82, OR56A5, STK35, UTP6, TSHZ1, QRSL1, ATOH1, C1D, STX8, CWC15, RTN4IP1, TRAF3IP2, TGFBR2, OR1L6, DTX3L, MATR3, MED7, OR10A6, IQCC, CRISP1, PKD1L3, SLC46A1, USP25,
ARHGEF7, GRHL2, GUK1, VPS45, IFIT2, FAM43B, ZIC1, CDK7, LECT2, GTF2E2, UBTFL1, CFAP52, DYNAP, RNF185, TAF15, CYP39A1, TSPAN1, RAB36, SRPK2, SLC2A5, AKNA, STX11, CNNM1, FKBP7, FAM13B,
SELE, SQOR, RFLNB, FYB1, TLCD4, ATP23, PRAMEF13, CFAP299, IFNAR2-IL10RB, SPICP3, SRBD1, GSDMC, GCNT3, RAB33B, ZNF304, OR2T35, ZNF410, TMEM252, KRTAP3-1, IFT43, ANKDD1B, PDHA2, RFPL4B, LSM8, CKMT1A,
CKMT1B, RPAIN, GNE, AGAP3, ARL13A, MAPKAPK2, FBXO40, KIAA1210, MRPL19, DDX25, CCL15, OR52K1, TRIM58, SNURF, CPA2, SPO11, KLF5, NOX5, KIF7, CLRN1, VNN1, KLHL5, GPR15, PLXNC1, SLC14A2,
RBMXL3, KRTAP19-5, OLR1, PHC1, IL13RA2, DYTN, GBA3, BOLL, ACLY, TRIM23, DNAJC24, DNAJC21, ARHGEF9, PARL, ADGRF4, GLRX, CYP4Z1, NCAPG, ANKRD1, ST18, SMG8, SH3YL1, OR14A2, LOXL1, OR10T2,
MYRIP, KAT2B, OR4E1, TMEM222, SNAI2, KCNU1, GORASP2, LGALS3, MID1IP1, TTC8, MMP26, LBX1, SEC24A, STX7, PFDN2, OR4C15, INIP, OR1L1, ATF6, ALDH16A1, OR12D2, GIMAP4, UCN3, CACNA1C, DCDC1,
DUSP11, IL5RA, IPCEF1, PCDHB8, NDST4, SLMAP, MAGEA8, ACTG2, MAGEB10, LCE1C, NOTO, MBNL2, FSIP2, P2RY1, NSMCE1, MALSU1, MOSPD3, OR5H1, RAB43, POMC, PTPRU, IFIT5, ACMSD, DSG1, LRP12,
TIPE3, CNOT2, CCDC126, PPM1E, GTF2E1, COX8C, GPSM2, MYC, FRMD4A, TMPRSS2, RGMB, JADE3, OTUD3, TNNC1, YIPF4, RALGAPB, MEAK7, H2AC25, MINDY4B, SERTM2, NHERF4, ARHGAP11A-SCG5, NGLY1, ENOX2, PKHD1L1,
IFI44, LHFPL3, SERPINB13, RGSL1, PLRG1, HBE1, TBK1, ANXA3, SLC10A5, HEXIM2, KCNJ5, CPNE6, LTBP4, TNFRSF19, OR51B5, WBP11, ZMYM6, HBG2, H1-7, OR14L1, OR52N5, WDR17, CLEC4A, CHCHD5, STIM1,
AARD, WDR3, KRTAP19-3, SLC19A1, ADAMTS19, METTL21C, DCLRE1B, TCAF1, CRLS1, BTK, ENPEP, SEMA6D, PDE6C, BCL2L2-PABPN1, CD2, PLEKHG7, RPL36A, TMEM179, ZNF445, RANGRF, ACYP1, COMMD5, GCNA, LOC101928965, SLC60A2,
CT45A8, FCER1G, ITCH, FAM151A, MCCC1, OR8J2, COX5A, TRMT112, CRCP, TP63, RHBDD2, HLA-DQA2, SIRPD, TAS2R20, OR5W2, RPS21, TRIM59, NREP, CLASRP, CDH15, AKNAD1, TPSB2, OTUB1, POLR3G, HOXD4,
RBCK1, TMEM207, TBC1D19, NAALADL2, LYG1, DDB2, CT55, ERICH5, CNTF, PCTP, ALDH1L1, WDR70, AGO3, PHYHD1, LDLRAD4, KCNJ15, LACTB, OR2H1, GRIK5, ATP6V1C1, TAS2R40, NMRK2, DNAH9, MEIOB, PPP6R3,
TRIM64C, SPINT2, AMPD1, AREG, PRDX5, GRM3, SNRNP70, ALDH8A1, FAM9B, RAD50, MPP7, SUMF2, ASS1, CYP27B1, ATG4D, CFLAR, NT5E, TIMMDC1, KIF24, COPG1, CBY1, PPT2, NAA15, CLCC1, PRKAB2,
FAM3C, NME2, KRCC1, UNC13B, CAPNS1, TMEM248, PCDHB9, LIPH, NIPSNAP3B, ZBTB5, ARID3B, IFNA8, IFT140, HABP2, EIF2AK1, PPP1R15A, ATP13A3, PEX5, PTPRA, PPP1R42, RERG, PPIL2, ZNF575, ZNF578, CENPC,
PPP2R1A, WDPCP, OSCP1, CCDC125, SPDYE17, GKN2, ADPRH, ZNF460, ZNF680, SOAT2, UGT2A1, KGD4, PDCD6IP, OR4A5, SPATA31C1, TUBGCP5, SUDS3, HEXD, CRAMP1, H2AL3, CAVIN4, ZNF723, MEIOC, OTULIN-DT, OR5BS1

Gene set: RAX2
retina and anterior neural fold homeobox 2. This gene encodes a homeodomain-containing protein that plays a role in eye development. Mutation of this gene causes age-related macular degeneration type 6, an eye disorder resulting in accumulations of protein and lipid beneath the retinal pigment epithelium and within the Bruch's membrane. Defects in this gene can also cause cone-rod dystrophy type 11, a disease characterized by the initial degeneration of cone photoreceptor cells and resulting in loss of color vision and visual acuity, followed by the degeneration of rod photoreceptor cells, which progresses to night blindness and the loss of peripheral vision. [provided by RefSeq, Jul 2008] (NCBI Entrez Gene Database, 84839)
Link: https://ncbi.nlm.nih.gov/gene/84839
